Set: hermaphrodite genitalia development (GO:0040035)
Species: Caenorhabditis elegans
Database: WormEnrichr library GO Biological Process GeneRIF Predicted zscore
Set type: genes predicted for the term from their co-expression with genes already linked to it

Genes (200):
snrp-200, Y41D4B.4, apc-17, wnk-1, ubxn-3, pqe-1, sep-1, nhl-2, wrn-1, smc-4, lin-13, dhhc-8, trr-1, tim-1, ced-3, ubr-5, npp-10, F41H10.3, par-4, lat-1, zyg-9, Y50D7A.8, K12D12.5, rin-1, pod-1,
sam-10, dagl-2, set-16, gap-3, dock-11, mip-2, xpo-1, ppm-1.D, larp-5, maco-1, glp-1, sqv-5, dgk-4, rrf-3, rcor-1, slmp-1, apr-1, picc-1, Y48G1C.8, pole-1, unc-40, Y56A3A.16, ani-1, sax-7, gla-3,
pis-1, pqn-59, picd-1, athp-1, srgp-1, nmy-2, dog-1, cmtr-1, sumv-1, atm-1, nefr-1, cnk-1, C50F2.2, znf-236, Y57A10A.31, hecd-1, tsct-2, T11G6.5, sur-2, mre-11, lin-36, xpf-1, lin-49, pqn-20, fzr-1,
ssl-1, lex-1, pqn-87, kin-4, pold-1, tmem-131, vab-1, gld-4, npp-21, npp-7, mel-28, emb-5, mcd-1, rmh-1, npp-9, wago-1, arid-1, F26G1.1, gex-3, C32D5.10, ZK688.5, M106.2, gei-8, bltp-2, aka-1,
efa-6, nos-3, F23H11.2, clk-2, F45F2.10, gsox-1, W04A8.6, hrde-1, mtm-10, ect-2, Y79H2A.3, T24B8.7, rig-4, usp-48, dna-2, ttc-17, ced-5, Y53F4B.9, attf-3, pup-2, set-9, noca-1, mel-11, smc-6, B0511.12,
F20G4.2, D1044.6, gei-17, Y59A8B.21, dcaf-1, parp-1, ints-1, rsa-2, gon-4, npp-14, icp-1, cbp-1, gon-14, tlk-1, xpc-1, mtm-3, rga-4, athp-2, prp-8, met-2, F54B3.1, sas-1, unc-71, larp-1, rtel-1,
pdzd-8, depd-5, klp-19, cip-2A, M01B12.4, scc-3, top-2, ptc-1, hrpu-1, Y60A3A.11, brf-1, R119.1, par-3, smc-3, hcp-2, rbc-2, chc-1, rad-54.L, rbm-26, let-711, taf-6.2, ama-1, M04F3.5, let-765, mes-4,
gpa-16, let-526, sin-3, taf-1, rga-3, eel-1, cbd-1, R06F6.8, mask-1, egl-27, npp-3, tbc-20, mrck-1, ztf-20, scc-2, him-1, kin-18, npp-6, T19B4.5, hcp-1, ints-2, sel-5, tftc-1, M03C11.3, gls-1
